Organism: Homo sapiens
Source: Enrichr library ARCHS4 TFs Coexp
Set type: genes whose expression correlates most with the named gene across public RNA-seq samples
Resource: http://amp.pharm.mssm.edu/archs4

Genes (299):
PAXIP1, SNRNP200, TRA2B, KHSRP, CENPU, HNRNPD, URI1, CPSF2, SF3B3, PRKDC, XPO1, ARHGAP11A, NUFIP2, EIF3E, SRSF2, AMD1, PTP4A2, CUL3, KIF4A, EIF3A, SRSF1, CDCA5, USP7, KRR1, CCT2,
KNTC1, KIF15, RPSA, TARS1, NUCKS1, PM20D2, NCAPG, PABPC1, MSH2, KIF11, PBK, XPOT, HSPD1, RFWD3, KIF20B, CDC25A, NEMP1, KPNB1, KIFC1, MELK, TOP2A, POLQ, SASS6, IPO5, NCAPD3,
NOLC1, SGO1, NUP58, NUP205, EPRS1, RRM2, HEATR1, KIF20A, RAD54L, DDX46, DTL, NAA50, SRSF10, MKI67, BUB1, HNRNPF, TTF2, KIF14, LSM14A, NDC1, SSRP1, WDR76, MCMBP, JPT2, TCF3,
BUB1B, LRPPRC, ZNF207, EXO1, U2SURP, ARHGAP19, HSPA9, SMARCC1, SRPK1, MTND4P6, EZH2, DHX33, DEK, RRM1, DDX21, ESPL1, HNRNPA2B1, BAZ1B, HNRNPUL1, UBP1, TAF4B, DAZAP1, RUMY2, RCC2, TMEM123,
INCENP, TFDP1, CD2AP, FOXM1, NUSAP1, EIF1AX, RIF1, POLR1A, PPP1CC, POLA1, NSUN2, GPBP1L1, PPP1R8, MCM3, ZFP91, KIF2C, UBA2, HUWE1, HNRNPU, PLK4, DEPDC1, TASOR2, OTUD4, RUMY3, GSPT1,
ZNF367, CDC27, BCLAF1, PA2G4, CANX, STIL, EEF1A1, PI4K2B, HNRNPAB, RUMY4, MCM10, SPEN, CCNA2, MCM7, CDT1, EIF3J, MTHFD2, HJURP, THAP12, PPP4R3A, DYRK1A, RRP1B, RAD23B, RBBP8, ICE1,
KIF23, MCM4, CDC6, MCM8, CCT4, RFC3, SP1, RPL4, ABCE1, NOP14, MYBL2, LBR, NUP188, RFXAP, IREB2, CDK12, TIMELESS, MSH6, TYMS, TFRC, TCF19, SYNCRIP, G3BP1, SFPQ, CDCA2,
PABIR2, KHDRBS1, CCDC117, PRPF8, MTDH, TNPO1, RACGAP1, SPAG5, TPR, CCT6A, SMC1A, HASPIN, CNOT1, RAD21, PARP1, BRCA1, LRRC58, TSLIG3B, TRRAP, RBM12, WAPL, TOP2B, HMMR, ERI1, RCC1,
ANLN, LARP1, ZDHHC20, SUPT16H, CHAF1A, SENP1, CEP55, PABPC4, DHFR, PCNA, RBM27, CDCA7, ANP32A, NUP153, ANAPC1, PAICS, SMC2, CCT5, CKAP5, RPS6, CHD1, HAUS6, SERBP1, TPX2, NSD2,
LMNB1, ETF1, DIAPH1, CBX3, MDC1, PDCD11, TOPBP1, TCEA1, FANCI, RUMY1, USP1, TICRR, MCM6, METAP2, CAPRIN1, ATP11B, NAP1L1, HNRNPA3, USP14, FAM111A, LARP4, RAD51AP1, PAK2, ANP32B, PPP4R2,
HNRNPL, NUP62, PDS5A, ECT2, IPO7, NCAPG2, NIFK, NCAPH, UHMK1, PRR11, NCAPD2, NUP210, MCM2, YBX1, CENPE, DDX3X, RFC1, SHCBP1, NUF2, DHX9, STT3B, NUDT21, RANBP2, TOP1, CIP2A,
AHCTF1, SMC3, CTPS1, KDM3B, EIF3B, ZBTB44, ASPM, UBR5, ATAD2, IARS1, URB2, XPO5, TTK, SON, POLE, BEND4, CKAP2, CSE1L, GTF2A1, GART, DIAPH3, CBL, TMPO, PPP1R2B

Gene set: SUZ12 human tf ARCHS4 coexpression
